Organism: Mus musculus
Source: miEAA, GO Annotations indirect mature

microRNAs (19):
mmu-miR-19b-3p, mmu-miR-338-3p, mmu-miR-466i-5p, mmu-miR-1192, mmu-miR-148b-3p, mmu-miR-204-5p, mmu-miR-706, mmu-miR-452-5p, mmu-miR-466l-5p, mmu-miR-152-3p, mmu-miR-495-3p, mmu-miR-128-3p, mmu-miR-1264-3p, mmu-miR-466k, mmu-miR-211-5p, mmu-miR-7b-5p, mmu-miR-301b-3p, mmu-miR-148a-3p, mmu-miR-466d-5p

microRNA set: activation of phospholipase D activity (GO:0031584)
